Organism: Homo sapiens
Source: Rat Genome Database disease ontology annotations
Evidence codes: EXP inferred from experiment; IAGP association of genotype and phenotype

Genes annotated directly (1):
- TNFRSF13B (TNF receptor superfamily member 13B): EXP from CTD; IAGP from OMIM; IAGP from ClinVar PMID:12679481; 7 more

Disease: Immunoglobulin A Deficiency 2
Identifier: DOID:9001895
Synonyms: IGAD2; Iga, selective deficiency of, taci-related; Immunoglobulin a, selective deficiency of, taci-related
Parent terms: is a immunoglobulin alpha deficiency
